Organism: Mus musculus
Source: miEAA, miRTarBase mature

microRNAs (17):
- mmu-miR-3103-3p
- mmu-miR-1927
- mmu-miR-3098-3p
- mmu-miR-804
- mmu-miR-3470b
- mmu-miR-706
- mmu-miR-3097-3p
- mmu-miR-683
- mmu-miR-544-5p
- mmu-miR-129-1-3p
- mmu-miR-717
- mmu-miR-129-2-3p
- mmu-miR-3473d
- mmu-miR-665-3p
- mmu-miR-3473c
- mmu-miR-674-5p
- mmu-miR-509-5p

microRNA set: Sap18
